Organism: Bos taurus
Source: Gene Ontology annotations
Aspect: molecular function
Evidence codes: IEA electronic annotation

Genes annotated directly (1):
- EP300 (E1A binding protein p300): enables, IEA

GO term: histone H1K75 acetyltransferase activity
Catalysis of the reaction: acetyl-CoA + histone H1 L-lysine (position 75) = CoA + histone H1 N6-acetyl-L-lysine (position 75).
Identifier: GO:0160263
Parent terms: is a histone H1 acetyltransferase activity
